Organism: Danio rerio
Source: FishEnrichr library GO Molecular Function 2018
Set type: genes annotated to a Gene Ontology molecular function

Genes (14):
- aasdhppt (aminoadipate-semialdehyde dehydrogenase-phosphopantetheinyl transferase)
- cept1a (choline/ethanolamine phosphotransferase 1a)
- cept1b (choline/ethanolamine phosphotransferase 1b)
- chpt1 (choline phosphotransferase 1)
- dpagt1 (dolichyl-phosphate N-acetylglucosaminephosphotransferase 1)
- gnptab (N-acetylglucosamine-1-phosphate transferase subunits alpha and beta)
- pign (phosphatidylinositol glycan anchor biosynthesis, class N)
- pigo (phosphatidylinositol glycan anchor biosynthesis, class O)
- samd8a (sterile alpha motif domain containing 8a)
- selenoi (selenoprotein I)
- sgms1a (sphingomyelin synthase 1a)
- sgms1b (sphingomyelin synthase 1b)
- sgms2a (sphingomyelin synthase 2a)
- sgms2b (sphingomyelin synthase 2b)

Gene set: phosphotransferase activity, for other substituted phosphate groups (GO:0016780)
